mitogen-activated protein kinase kinase kinase binding (GO:0031435)
Homo sapiens, miEAA, GO Annotations indirect mature

microRNAs (279):
hsa-let-7b-5p, hsa-let-7f-5p, hsa-miR-1-3p, hsa-miR-101-5p, hsa-miR-103a-3p, hsa-miR-107, hsa-miR-10b-3p, hsa-miR-122-5p, hsa-miR-1229-5p, hsa-miR-124-3p, hsa-miR-1247-3p, hsa-miR-1253, hsa-miR-125b-5p, hsa-miR-1260a, hsa-miR-1260b, hsa-miR-1262, hsa-miR-127-5p, hsa-miR-1273h-5p, hsa-miR-1275, hsa-miR-1281, hsa-miR-1293, hsa-miR-1303, hsa-miR-1322, hsa-miR-1323, hsa-miR-1343-3p,
hsa-miR-138-5p, hsa-miR-145-3p, hsa-miR-145-5p, hsa-miR-1468-3p, hsa-miR-149-3p, hsa-miR-15a-5p, hsa-miR-15b-5p, hsa-miR-16-1-3p, hsa-miR-16-5p, hsa-miR-17-5p, hsa-miR-181a-5p, hsa-miR-1827, hsa-miR-185-5p, hsa-miR-186-5p, hsa-miR-188-3p, hsa-miR-18a-3p, hsa-miR-1910-3p, hsa-miR-1914-5p, hsa-miR-193b-5p, hsa-miR-195-5p, hsa-miR-197-3p, hsa-miR-197-5p, hsa-miR-1976, hsa-miR-199a-5p, hsa-miR-19a-3p,
hsa-miR-19b-3p, hsa-miR-2054, hsa-miR-21-5p, hsa-miR-218-5p, hsa-miR-24-3p, hsa-miR-2467-3p, hsa-miR-25-3p, hsa-miR-3074-5p, hsa-miR-30b-3p, hsa-miR-30c-1-3p, hsa-miR-30c-2-3p, hsa-miR-3132, hsa-miR-3133, hsa-miR-3135b, hsa-miR-3144-5p, hsa-miR-3156-3p, hsa-miR-3160-3p, hsa-miR-3187-3p, hsa-miR-3191-3p, hsa-miR-3192-5p, hsa-miR-3194-3p, hsa-miR-32-5p, hsa-miR-320a-3p, hsa-miR-320e, hsa-miR-326,
hsa-miR-328-5p, hsa-miR-330-5p, hsa-miR-335-5p, hsa-miR-338-3p, hsa-miR-33a-3p, hsa-miR-342-3p, hsa-miR-342-5p, hsa-miR-3612, hsa-miR-3622b-5p, hsa-miR-363-3p, hsa-miR-363-5p, hsa-miR-3652, hsa-miR-3658, hsa-miR-3663-5p, hsa-miR-3664-3p, hsa-miR-367-3p, hsa-miR-3689a-3p, hsa-miR-3689b-3p, hsa-miR-3689c, hsa-miR-377-5p, hsa-miR-3907, hsa-miR-3928-5p, hsa-miR-3929, hsa-miR-3944-5p, hsa-miR-411-5p,
hsa-miR-424-5p, hsa-miR-4252, hsa-miR-4257, hsa-miR-4259, hsa-miR-4279, hsa-miR-4284, hsa-miR-4298, hsa-miR-4306, hsa-miR-4325, hsa-miR-433-3p, hsa-miR-4425, hsa-miR-4430, hsa-miR-4433a-3p, hsa-miR-4435, hsa-miR-4447, hsa-miR-4472, hsa-miR-4478, hsa-miR-4483, hsa-miR-4487, hsa-miR-4504, hsa-miR-451a, hsa-miR-4524a-5p, hsa-miR-4524b-5p, hsa-miR-4525, hsa-miR-454-3p,
hsa-miR-455-3p, hsa-miR-4635, hsa-miR-4644, hsa-miR-4649-3p, hsa-miR-4651, hsa-miR-4652-5p, hsa-miR-4664-5p, hsa-miR-4665-5p, hsa-miR-4667-5p, hsa-miR-4695-5p, hsa-miR-4698, hsa-miR-4700-3p, hsa-miR-4700-5p, hsa-miR-4701-3p, hsa-miR-4701-5p, hsa-miR-4716-5p, hsa-miR-4722-3p, hsa-miR-4722-5p, hsa-miR-4723-5p, hsa-miR-4728-5p, hsa-miR-4732-3p, hsa-miR-4742-5p, hsa-miR-4744, hsa-miR-4755-3p, hsa-miR-4760-5p,
hsa-miR-4768-3p, hsa-miR-4773, hsa-miR-4781-3p, hsa-miR-483-5p, hsa-miR-485-5p, hsa-miR-497-5p, hsa-miR-498-5p, hsa-miR-5000-5p, hsa-miR-5008-3p, hsa-miR-5010-5p, hsa-miR-503-3p, hsa-miR-503-5p, hsa-miR-504-3p, hsa-miR-506-3p, hsa-miR-508-5p, hsa-miR-510-5p, hsa-miR-512-5p, hsa-miR-5186, hsa-miR-541-3p, hsa-miR-548at-5p, hsa-miR-548e-5p, hsa-miR-548o-3p, hsa-miR-548q, hsa-miR-548s, hsa-miR-558,
hsa-miR-5580-5p, hsa-miR-5582-3p, hsa-miR-561-3p, hsa-miR-562, hsa-miR-5690, hsa-miR-5691, hsa-miR-5692a, hsa-miR-5693, hsa-miR-5697, hsa-miR-5698, hsa-miR-588, hsa-miR-6078, hsa-miR-608, hsa-miR-6086, hsa-miR-6131, hsa-miR-615-3p, hsa-miR-625-5p, hsa-miR-633, hsa-miR-637, hsa-miR-645, hsa-miR-646, hsa-miR-6499-3p, hsa-miR-650, hsa-miR-6511a-5p, hsa-miR-6512-3p,
hsa-miR-6516-5p, hsa-miR-654-5p, hsa-miR-661, hsa-miR-665, hsa-miR-6720-5p, hsa-miR-6727-3p, hsa-miR-6731-5p, hsa-miR-6732-5p, hsa-miR-6736-5p, hsa-miR-6737-3p, hsa-miR-6737-5p, hsa-miR-6742-3p, hsa-miR-6742-5p, hsa-miR-6745, hsa-miR-6747-3p, hsa-miR-6747-5p, hsa-miR-6748-5p, hsa-miR-6752-5p, hsa-miR-6756-5p, hsa-miR-6758-5p, hsa-miR-6760-3p, hsa-miR-6766-5p, hsa-miR-6769a-5p, hsa-miR-6769b-5p, hsa-miR-6776-5p,
hsa-miR-6778-3p, hsa-miR-6779-5p, hsa-miR-6780a-5p, hsa-miR-6783-3p, hsa-miR-6785-5p, hsa-miR-6788-5p, hsa-miR-6795-5p, hsa-miR-6799-5p, hsa-miR-6803-5p, hsa-miR-6805-3p, hsa-miR-6806-3p, hsa-miR-6807-5p, hsa-miR-6808-5p, hsa-miR-6810-5p, hsa-miR-6812-5p, hsa-miR-6814-5p, hsa-miR-6819-5p, hsa-miR-6838-5p, hsa-miR-6842-5p, hsa-miR-6843-3p, hsa-miR-6847-5p, hsa-miR-6848-3p, hsa-miR-6849-3p, hsa-miR-6856-5p, hsa-miR-6870-5p,
hsa-miR-6878-5p, hsa-miR-6883-5p, hsa-miR-6884-5p, hsa-miR-6885-5p, hsa-miR-6887-5p, hsa-miR-6893-5p, hsa-miR-7106-5p, hsa-miR-7110-5p, hsa-miR-7111-5p, hsa-miR-7152-5p, hsa-miR-7155-5p, hsa-miR-7156-3p, hsa-miR-7157-3p, hsa-miR-7160-5p, hsa-miR-766-3p, hsa-miR-7703, hsa-miR-7843-3p, hsa-miR-7977, hsa-miR-8061, hsa-miR-8065, hsa-miR-8083, hsa-miR-8085, hsa-miR-8089, hsa-miR-887-5p, hsa-miR-92a-2-5p,
hsa-miR-92a-3p, hsa-miR-92b-3p, hsa-miR-93-5p, hsa-miR-940
